# choloyl-CoA hydrolase activity

Organism: Homo sapiens
Source: Gene Ontology annotations
Aspect: molecular function
Evidence codes: EXP inferred from experiment; IEA electronic annotation; ISS sequence or structural similarity

Catalysis of the reaction: choloyl-CoA + H2O = cholate + CoA.

Genes annotated directly (2):
- ACOT8 (acyl-CoA thioesterase 8): enables, IEA; ISS
- BAAT (bile acid-CoA:amino acid N-acyltransferase): enables, EXP PMID:12239217; EXP PMID:12810727; EXP PMID:8034703; IEA

Identifier: GO:0033882
Parent terms: is a acyl-CoA hydrolase activity
